# amygdala

Organism: Homo sapiens
Source: Harmonizome dataset GeneRIF Biological Term Annotations
Set type: biological term
Association: gene-biological term associations from literature-supported statements describing functions of genes
Measurement: association by literature curation

The one of the four basal ganglia in each cerebral hemisphere that is part of the limbic system and consists of an almond-shaped mass of gray matter in the anterior extremity of the temporal lobe. (BRENDA Tissue and Enzyme Source Ontology, BTO_0001042)

Genes (80):
- GLUL (glutamate-ammonia ligase)
- HRH4 (histamine receptor H4)
- GABRB2 (gamma-aminobutyric acid type A receptor subunit beta2)
- MAOA (monoamine oxidase A)
- NPSR1 (neuropeptide S receptor 1)
- DRD1 (dopamine receptor D1)
- ADRA2B (adrenoceptor alpha 2B)
- TENM4 (teneurin transmembrane protein 4)
- PARK7 (Parkinsonism associated deglycase)
- DAOA (D-amino acid oxidase activator)
- BDNF (brain derived neurotrophic factor)
- SEPTIN4 (septin 4)
- OXTR (oxytocin receptor)
- PMCH (pro-melanin concentrating hormone)
- LEPR (leptin receptor)
- AVPR1A (arginine vasopressin receptor 1A)
- CHAT (choline O-acetyltransferase)
- TACR1 (tachykinin receptor 1)
- MAOB (monoamine oxidase B)
- CRHBP (corticotropin releasing hormone binding protein)
- NR3C2 (nuclear receptor subfamily 3 group C member 2)
- NCAM1 (neural cell adhesion molecule 1)
- GRIN2A (glutamate ionotropic receptor NMDA type subunit 2A)
- SCGN (secretagogin, EF-hand calcium binding protein)
- SLC6A4 (solute carrier family 6 member 4)
- SNCA (synuclein alpha)
- EMX1 (empty spiracles homeobox 1)
- NR3C1 (nuclear receptor subfamily 3 group C member 1)
- COMT (catechol-O-methyltransferase)
- CACNG2 (calcium voltage-gated channel auxiliary subunit gamma 2)
- OXT (oxytocin/neurophysin I prepropeptide)
- NES (nestin)
- RIMS3 (regulating synaptic membrane exocytosis 3)
- NOTCH2 (notch receptor 2)
- APOE (apolipoprotein E)
- GRIN1 (glutamate ionotropic receptor NMDA type subunit 1)
- CACNA1C (calcium voltage-gated channel subunit alpha1 C)
- IGFBP2 (insulin like growth factor binding protein 2)
- STMN1 (stathmin 1)
- DNMT3B (DNA methyltransferase 3 beta)
- TPH2 (tryptophan hydroxylase 2)
- SEZ6L2 (seizure related 6 homolog like 2)
- RIMS2 (regulating synaptic membrane exocytosis 2)
- FKBP5 (FKBP prolyl isomerase 5)
- OPRL1 (opioid related nociceptin receptor 1)
- DRD4 (dopamine receptor D4)
- OPRM1 (opioid receptor mu 1)
- DRD3 (dopamine receptor D3)
- DRD2 (dopamine receptor D2)
- BMP7 (bone morphogenetic protein 7)
- FEV (FEV transcription factor, ETS family member)
- FMR1 (fragile X messenger ribonucleoprotein 1)
- GABRB1 (gamma-aminobutyric acid type A receptor subunit beta1)
- HCRT (hypocretin neuropeptide precursor)
- NPY (neuropeptide Y)
- ZNF804A (zinc finger protein 804A)
- PDYN (prodynorphin)
- IL1B (interleukin 1 beta)
- TPH1 (tryptophan hydroxylase 1)
- GABRA1 (gamma-aminobutyric acid type A receptor subunit alpha1)
- TUBA4A (tubulin alpha 4a)
- HRH1 (histamine receptor H1)
- TMEM132D (transmembrane protein 132D)
- DOK5 (docking protein 5)
- CACNG3 (calcium voltage-gated channel auxiliary subunit gamma 3)
- PCLO (piccolo presynaptic cytomatrix protein)
- APP (amyloid beta precursor protein)
- CACNG4 (calcium voltage-gated channel auxiliary subunit gamma 4)
- NOTCH4 (notch receptor 4)
- HTR3A (5-hydroxytryptamine receptor 3A)
- GRIN2B (glutamate ionotropic receptor NMDA type subunit 2B)
- NOTCH3 (notch receptor 3)
- MIR137 (microRNA 137)
- PDE5A (phosphodiesterase 5A)
- GATA4 (GATA binding protein 4)
- PHOX2B (paired like homeobox 2B)
- HTR1A (5-hydroxytryptamine receptor 1A)
- FAAH (fatty acid amide hydrolase)
- HTR2A (5-hydroxytryptamine receptor 2A)
- NOTCH1 (notch receptor 1)
